Organism: Homo sapiens
Source: Probes & Drugs

Targets (7):
- CDK1 (cyclin dependent kinase 1): biochemical pActivity 5.37; cellular pActivity 4.07
- CCNA2 (cyclin A2): biochemical pActivity 7.36
- CCNE1 (cyclin E1): biochemical pActivity 7.51
- CCNT1 (cyclin T1): biochemical pActivity 5.03; cellular pActivity 4.6
- CDK9 (cyclin dependent kinase 9): biochemical pActivity 5.03; cellular pActivity 4.6
- CDK2 (cyclin dependent kinase 2): biochemical pActivity 7.36
- CCNB1 (cyclin B1): biochemical pActivity 5.37; cellular pActivity 4.07

Compound: CDK2-IN-4
